# Asymmetric Synapse (GO:0032279)

Organism: Homo sapiens
Source: Enrichr library GO Cellular Component 2026
Set type: genes annotated to a Gene Ontology cellular component
Resource: http://www.geneontology.org/

Genes (136):
ABI3, ADCY8, ADD1, ADD2, ADD3, ADGRA1, ADGRB1, AKAP5, ARFGEF2, ARHGAP32, ARHGAP33, ARHGAP44, ARHGEF9, CABP1, CACNA1C, CACNG5, CACNG8, CAMK1, CAMK2A, CAMK2B, CAMK2D, CAMK2G, CDK5, CDK5R1, CNIH2,
CPEB4, CRIPT, CTNND2, DISC1, DLG2, DLG4, DLG5, DNAJC6, DNM2, DNM3, DTNB, DTNBP1, EEF2K, FABP5, FAM81A, FMR1, FYN, GAP43, GPER1, GPHN, GRIA1, GRIA2, GRIN1, GRIN2A, GRIN2B,
GRM7, HIP1R, HOMER1, HOMER2, HOMER3, INPP4A, INSYN1, INSYN2A, IQSEC3, KALRN, LRP4, LRRC7, LZTS3, MAGI2, MAPK8IP2, MPP2, MTMR2, NEGR1, NETO1, NEURL1, NLGN1, NLGN3, NLGN4X, NLGN4Y, NOS1,
NSMF, NTRK2, OPCML, P2RY1, PDLIM5, PICK1, PPP1R9A, PPP1R9B, PRICKLE2, PRNP, PTK2B, RGS14, RHEB, RNF112, RPL12, RPL14, RPL30, RPL38, RPL7, RPL8, RPLP0, RPS13, RPS14, RPS18, RPS19,
RPS25, RPS27, RPS3, RTN1, RTN2, RTN3, RTN4, SAMD14, SCRIB, SEMA4C, SH2D5, SHANK1, SHANK2, SHANK3, SHISA6, SHISA7, SHISA8, SHISA9, SIGMAR1, SIPA1L1, SLC1A1, SLC4A8, SLC8A1, SLC8A2, SLC8A3,
SPOCK1, SRCIN1, SRGAP2, STRN, SYNDIG1, SYT11, TMEM108, TSC2, USP50, USP8, ZDHHC2
